Organism: Drosophila melanogaster
Source: Alliance of Genome Resources disease annotations
Evidence codes: IEA electronic annotation

Associated genes (1):
- sws (swiss cheese): implicated via orthology, IEA based on PNPLA6 (Hsa)

Disease: Laurence-Moon syndrome
A syndrome characterized by pituitary dysfunction, childhood onset ataxia, peripheral neuropathy, spastic paraplegia, and chorioretinopathy that has material basis in homozygous or compound heterozygous mutation in the PNPLA6 gene on chromosome 19p13.2.
Identifier: DOID:1930
Synonyms: LNMS
Parent terms: is a autosomal recessive disease; is a hypothalamic disease; is a syndrome; is a Multiple Abnormalities
